Organism: Homo sapiens
Source: Harmonizome dataset TargetScan Predicted Conserved microRNA Targets
Set type: microRNA
Association: target gene-microRNA associations predicted using conserved miRNA seed sequences
Measurement: association by computational motif search

Genes (35):
NSG2 TSN WDR1 EGR1 ZNF608 TEAD3 ZNF282 MYOD1 NACC2 TFE3 PTPRU CPEB1 WNK1 RAP1B PRICKLE2 OTP MTCH2 FAXC STK4 SPATS2L KCNK12 SNN NFE2L1 CCNL2 NSD1
HOXA3 HOXC8 TBC1D10B OTX1 TFAP2A BCL9L RPS6KA3 PIP4K2A TGFBR3 HELZ

Gene set: hsa-miR-518f
Link: http://www.targetscan.org/cgi-bin/targetscan/vert_70/targetscan.cgi?mirg=hsa-miR-518f
